Organism: Mus musculus
Source: DIANA-TarBase v9

Targets supported by HITS-CLIP (602):
Pcgf3, Lgmn, Irf1, Ahnak, Vps13c, Snx12, Lrp1, Abcc5, Slc41a2, Ctnnd1, Hmgcs1, Acad11, Rnf217, Rac1, Gna13, P4hb, Ap2b1, Atp11c, Bbs10, Slc40a1, Fbxl19, Itpk1, Zc3h12c, Mpzl2, Tsr1,
Ifrd1, Wdr48, Chd9, Morc2a, Slc31a1, Eef2, Aldoa, Tet3, Ephx2, Elmo1, Pgap6, Cdc37l1, Vps51, Selenbp1, Sbno1, Psmd1, Pros1, Ehd3, Mat1a, Sdha, Slc10a7, Eya1, Wsb1, Utp14b, Ppp2r2a,
Amotl2, Rnd3, Pafah1b2, Cnst, Atp5f1a, Agxt2, Entpd7, Sh3glb1, Atp1b1, Osbpl8, Eprs1, Dync1li1, Cables2, Prrc2c, Rbm25, Tmed5, Ncor1, Larp4, Ythdf2, Ctnnb1, Atl2, Phactr2, Vwa5a, Ccdc117, Galm,
Sec24c, Tnks2, Klf3, Crot, Ptprg, Pabir1, Kdm7a, Col14a1, Lamp1, Tab2, Phlpp2, Leng8, Zdhhc13, Atp6v1a, Extl3, Prlr, Lysmd3, Knop1, Kbtbd7, Trim24, Inhba, Ssr3, Atp5f1b, Cdk1, Glg1,
Helb, Sik2, Hnrnpk, Ms4a6c, Slc5a3, Specc1l, Rnase4, Sox6, Cdc50a, Dock4, Calu, Ctsl, Alkbh5, Smurf1, Ric1, Lypla1, Gpam, Plxnb2, Septin2, Ash1l, Trappc10, Hmg20a, Pde1b, Cdhr5, Wwc1,
Mob3a, Emilin2, Atp2a2, Pcyt2, Ei24, Tent4b, Creb3l3, Samtor, Tle4, Depdc7, Ms4a6d, Arhgap12, Nars1, Osbpl1a, Ivd, Slc25a3, Matr3, Pde12, Irs2, Wbp1l, Acvr2a, Qki, Pum2, Mib1, Rprd2,
Mapre2, Tmem50a, Ypel5, Tut4, Ppp2r5c, Ell, Blmh, Copb1, Gigyf1, Sptbn2, Col18a1, Lrp6, Naa50, Btg2, Phka2, Abcg2, Edem1, Psd3, Sar1a, Brd4, Mapk1, Etnk1, Mtf2, Tnpo1, Pltp,
Akap10, Ctsc, Tmed9, Gcnt1, Aldh8a1, Oaz2, Ddx3y, Pafah1b1, Pcnx4, Acp2, Strn3, Lpp, Nfatc3, Rock2, Ttc36, Mbnl1, Zdhhc7, Cbs, Cog6, Med6, Yod1, Fga, Tdo2, Mdn1, Tnrc6c,
Trp53inp1, Idh2, Snap23, Mafb, Apob, Wasf2, Fndc3a, Csde1, E2f7, Txndc11, Atp6v0b, Sptan1, Siglec1, Rab11a, Mcl1, Cpsf6, Ccs, Lamp2, Baz2b, Zfyve1, Cep15, Zbtb10, Gnaq, Kpna4, Spryd3,
Atf3, Zranb2, Msmo1, Wasl, Fnip2, Aldh1a1, Maf, Pik3ca, Chpt1, Cds2, Pcdh7, Shmt1, Anapc7, Dap, Rtn3, Rpl7l1, Dip2c, Skic2, Xrn1, Stk4, Stradb, Adcy7, Dlg1, Dsp, Zkscan1,
Sdc2, Glul, Ankfy1, Insig2, Arrdc3, Vps4b, Zbtb34, Trim36, Ago3, Csf1r, Mup17, Zfp592, Wdr37, Slc4a7, Cadm1, Macf1, Ehd1, Prpf39, Rabgap1l, Gmps, Itih3, Ubr5, Ncoa6, Lman1, Sdad1,
Mtus1, Rreb1, Seh1l, Plag1, Abcd3, Wdr5, Canx, Snai2, Nisch, Unc93b1, BC005537, Kdm6a, Ca8, Zfp943, Gclc, Anapc1, Cd151, Nsd2, Pdcd6ip, Marchf6, Slc38a3, Phldb2, Cops7a, Slc25a17, Maf1,
Mmd, Dnajc3, Jun, Rlim, Ncoa2, Msl2, Cul4b, Sap130, Ranbp9, Adam10, Jade3, Arel1, Lonp2, Srfbp1, Slc1a2, Fem1c, Emc1, Inf2, Zmym5, Osbpl11, Mylk, Fus, Hdac3, Csk, Ndrg2,
Auh, Fryl, Sptbn1, Birc6, Extl1, Stard7, Mup4, Fah, Kdm5c, Peli1, Rimoc1, Chd7, Rap1gds1, Nhlrc3, Rmnd5a, Fam168b, Adar, Nf1, Galnt2, Ptar1, Dpy19l1, Frmd4a, Lyst, Hhex, Prdx6,
Arrb1, Lhfpl2, Stk11, Hspd1, Eif3a, Ogt, Hectd1, Cep170, Herc1, Cdk8, Spag9, Lrrc8d, Dgkd, Atxn1l, Trim25, Snx9, Epb41l5, Dync1h1, Rapgef5, Actr2, Cept1, Hcar2, Cbl, Wdfy3, Nipbl,
Abcc3, Aff4, Paxbp1, Kmt2d, Ahctf1, Arih1, Plekhm3, Ubc, Nsdhl, F2, Ranbp2, Atp5mc3, Gbe1, Ube4b, Kmt2e, P2ry6, Prdx1, Usp5, Setd5, Uchl3, Brd1, Acsl5, Cdk4, Cdc27, Ubr4,
Heatr3, Anxa1, Ikbkg, Abcc2, Nt5dc3, Nme1, Ankib1, Csnk1g1, Depdc5, Rhoa, Septin7, Slc44a1, Cpd, Csnk1g3, Ddx31, Atxn7, Zc3h7a, Etf1, Nedd1, Ankrd17, Arid5b, Serinc3, Slc11a1, Tex10, Scd1,
Hapstr1, Zfp292, Tmx4, Klb, Zfp568, Srrm2, Zbtb18, Spred2, Miga1, Pik3r1, Zfp516, Usp31, Fam91a1, Faf1, Fnip1, Dazap2, Bag6, B230219D22Rik, Iqgap2, Ehhadh, Hltf, Wdr26, Celf1, Herc2, Ap1s2,
Gtf3c2, Tollip, Ddb1, Mier3, Efl1, Rer1, Mocs2, Ssrp1, Zcchc2, Brwd1, Zfp277, Dusp8, Ddx46, Opa1, Srsf1, Adnp, Nucks1, Arhgap26, Rc3h2, Tns3, Ktn1, Rap2c, Egr1, Rnf13, Ppfibp1,
Rtn4, Lpl, Hnrnpdl, Rab7, Epn1, Mob3b, Abcb7, Zfp275, Pik3cb, Ly86, Samd8, Ern1, Fbxw7, Cbfb, Dyrk2, Agps, Cdkn1a, Psme4, Slc6a9, Srcap, Srpk1, Sec63, Aftph, Asap1, Ythdf3,
Rdx, Galnt7, Fn1, Ugt2b34, 2900026A02Rik, F5, Eif3c, Cdk14, Dusp4, Ap1g1, Cebpz, Llgl2, Zbed6, Hacl1, Abi1, Rbbp6, Alb, Klf4, Naa60, Mtss1, Dhx15, Chchd3, Pogz, Igf2r, Ccnd1,
Rnf44, Ugp2, Ylpm1, Ipmk, Usp9x, Arhgap30, Parp14, Rab8b, Tet2, Abr, Srbd1, Med13, Ube3a, Zfc3h1, Minpp1, Gjb1, Slc16a10, Ptbp3, Mfn2, Atp7b, Fndc3b, Tardbp, Slc47a1, 4921524J17Rik, Idh1,
Arhgef3, Aass, Marchf7, Rnf169, Csnk1a1, Cdc23, Arcn1, Arid4b, Arfip2, Eif4g1, 2810459M11Rik, Arhgap5, Klhl24, Tmem39a, Lpin2, Fchsd2, Gtf2a1, Pum1, Ldhd, Ulk2, Zfp710, Lrrc8a, Ccnd2, Otud4, Plagl2,
Ap2a2, Map3k7, Tirap, Tra2b, Terf1, Chd8, Atxn1, Tnfrsf11b, Erlin2, Pxn, Klf6, Huwe1, Serpina3n, Med21, Sfpq, Fgl1, C5ar1, Stat5b, C9orf72, Clu, Cyrib, Hrg, Pcf11, Prdx2, Tlk1,
Tfrc, Hs1bp3

Targets supported by HITS-CLIP, Luciferase Reporter Assay, qPCR (1):
- Zeb2 (zinc finger E-box binding homeobox 2)

Targets supported by HITS-CLIP, qCLASH (1):
Txnip

Targets supported by Luciferase Reporter Assay, qCLASH, qPCR (1):
Zeb1

Targets supported by Western Blot (1):
Tgfb1

Targets supported by qCLASH (3):
Eif5, Vapa, Atp6ap1

microRNA: mmu-miR-141-3p
